# PMC7000448-mmc3.xlsx-up Best-Gene

Organism: Homo sapiens
Source: Enrichr library Rummagene signatures
Set type: gene sets mined from supplementary tables of open-access papers
Resource: https://rummagene.com/

Labelled up (515):
ABHD16A, ABLIM1, ACAT1, ACBD5, ACKR3, ACO1, ADAM9, ADAMTS5, ADCY3, ADD3, ADGRA2, ADIPOQ, ADSL, AHNAK2, AKR1B10, AKR1B15, ALAS2, ALDH2, AMY1A, AMY1B, AMY1C, AMY2A, AMY2B, ANKRD2, ANKRD37,
ANKRD46, ANXA1, AOX1, APBB2, APCDD1, APOBEC2, APPL1, AQP4, AQP7, AQP7B, AQP7P3, ARCN1, ARHGEF39, ARIH2, ARL4D, ARL5A, ASAH1, ASB11, ASB15, ASB2, ASB5, ASB8, ATIC, ATL2, ATP2A1,
ATP2A2, ATP6AP2, ATP6V0B, ATRAID, AXL, AZIN1, BCAP29, BCO2, BHMT2, BLTP1, C1QTNF3, C1R, C1RL, C1S, C7, CA14, CAB39L, CADM1, CALCOCO2, CAMK2G, CAMTA1, CASP3, CASP7, CASQ1, CCDC107,
CCDC141, CCDC3, CCDC69, CCDC80, CCN3, CCNG1, CD164, CD248, CD302, CD38, CD55, CD9, CD99, CDC123, CDC42EP2, CEP20, CFB, CFD, CFH, CFL2, CHGB, CHRDL1, CHST15, CILP, CLCC1,
CLEC3B, CLU, CNKSR2, CNN3, CNP, COA7, COA8, COL1A1, COL1A2, COL3A1, COL5A1, COMMD10, COQ10B, CPQ, CPT1B, CPVL, CRIP1, CRISPLD2, CSTPP1, CTAGE1, CTAGE15, CTAGE4, CTAGE6, CTAGE8, CTAGE9,
CTNNA1, CTSC, CTSK, CTSO, CYB5R1, CYBRD1, CYP21A1P, CYP21A2, CYP4B1, DBI, DBNL, DCAF12, DCAF8, DCN, DCUN1D2, DDR2, DDX47, DDX59, DECR2, DERL1, DERL2, DHCR24, DHRS7C, DIO2, DIS3L,
DNAJA3, DNAJB5, DNASE2, DPP4, DTNA, DUSP1, EEF1D, EFEMP1, EFHD1, EIF1, EIF3F, EIF4A2, EIF4E2, EIF5A, EIF5AL1, ELOVL1, EML1, EMP3, ENO3, ERGIC2, EXOSC7, F10, FBLN1, FBLN2, FBN1,
FBP2, FBXO7, FCGR2A, FCGR2B, FCGR2C, FECH, FEZ2, FGFR1, FGL2, FHL1, FHL2, FHL3, FILIP1L, FKBP5, FKBP9, FN1, FN3KRP, FNDC1, FOLR2, FOLR3, FOS, FRZB, FSD1L, FSD2, FSTL1,
FTH1, G3BP1, G3BP2, GAS7, GATM, GFM1, GFPT2, GGPS1, GLIPR2, GLUL, GORASP2, GPAT3, GPC3, GPN1, GPNMB, GPSM2, GPX3, GPX4, GRB10, GSN, GTF2H3, GYG1, GYS1, HADH, HADHB,
HBA1, HBA2, HBB, HBD, HBP1, HBS1L, HERC4, HIBCH, HIKESHI, HK2, HM13, HMGCS2, HP1BP3, HS3ST5, HSD17B4, HSD3B7, HSPA2, HSPA8, HSPD1, HTRA1, HTRA3, HUS1, HYCC1, IARS1, ICE2,
IFNAR1, IGFBP6, IKBKB, IL12RB2, INMT, IVD, KALRN, KANSL2, KCNAB1, KIAA0232, KLHDC8B, KPNA2, L3MBTL2, LBP, LDB3, LDHA, LEPR, LGI1, LMAN2, LPAR1, LRRC17, LSM10, LSMEM1, LUM, LYPLAL1,
LYST, LYVE1, MAOA, MAOB, MAPK6, MASP1, MATN2, MED21, MEDAG, MFAP4, MFAP5, MFGE8, MGP, MIA2, MKRN2, MLF1, MMP2, MRPS6, MRS2, MSRB3, MSS51, MTERF1, MTHFD1, MTHFD2, MTHFS,
MXRA7, MYBPC1, MYH2, MYL2, MYL6B, MYLK4, MYOC, MYOM2, MYOT, MYOZ2, MYOZ3, NAP1L4, NCSTN, NDRG2, NEDD1, NET1, NHEJ1, NINJ2, NKIRAS2, NMRK1, NOL10, NREP, NT5C2, NT5E, NTRK2,
NUBP1, OAT, OLFML1, OXCT1, P4HB, PAIP2B, PARM1, PBX3, PCDHGA1, PCDHGA10, PCDHGA11, PCDHGA2, PCDHGA3, PCDHGA8, PCDHGB1, PCDHGB2, PCDHGB6, PCDHGC4, PCOLCE2, PCYOX1, PDCD6, PDGFD, PDGFRL, PDHX, PDLIM3,
PDLIM5, PDPN, PDXDC1, PDXDC2P, PEX19, PGAM2, PHGDH, PHKG1, PHTF2, PI16, PIGT, PLA2G2A, PLEKHB1, PLIN5, PLPBP, PLPP1, PLSCR4, PLTP, PMEPA1, PMP22, PPIC, PPP1R2, PPP1R2B, PPP1R2P1, PPP2R3A,
PPP3CB, PPP6R3, PPT1, PRELP, PRG4, PRKG1, PRKRA, PROCR, PSEN1, PSMD2, PSTPIP2, PTCD3, PTGES, PUF60, PVALB, RAB11FIP3, RARS1, RASL12, RBPJ, RCAN2, RCOR3, RERGL, RGS10, RNASE4, RND3,
RNF13, RNF185, RNF34, RNF41, RPA1, RPL13, RPL21, RPP14, RPS3, RRM1, RRP12, RTN3, RTN4, RWDD4, S100A10, S100A4, SANBR, SAR1B, SATB1, SCARA5, SCN1B, SDC2, SELENON, SELENOW, SEMA3C,
SERPINF1, SERPING1, SFRP4, SGCB, SH3KBP1, SLC11A2, SLC20A2, SLC25A30, SLC38A3, SLC40A1, SLC41A3, SLC47A1, SLC47A2, SMCO1, SMTNL1, SMUG1, SNX13, SNX5, SPATA21, SPP1, SPRYD3, SSH1, ST3GAL1, ST3GAL3, STAT3,
STIMATE, STIP1, STK16, SULF1, SVBP, SYPL1, TFRC, TGFBR3, THBD, THBS3, THY1, TIMP2, TMBIM6, TMCC1, TMEM177, TMEM38A, TMEM38B, TMOD3, TNNT1, TNXA, TNXB, TPM1, TPM2, TPM3, TPPP3,
TRAM1, TRIM39, TSC22D3, TSPAN8, TTC38, TUBA1C, TUBA4A, TWF2, TWSG1, TYW3, UAP1, UBAC2, UBE2D3, UBE2F, UBE2T, UBXN2A, UGDH, UGT3A1, UGT3A2, UMAD1, USP11, USP15, USP39, VCAN, VIT,
VKORC1, VSIG4, WBP2, WDR41, WEE1, WLS, XPNPEP1, YIPF7, YME1L1, ZFAND6, ZNF32, ZNF410, ZNF691, ZNF76, ZSWIM7

Study: PMC7000448
